polysaccharide binding
Mus musculus, Gene Ontology annotations

Binding to a polysaccharide, a polymer of many (typically more than 10) monosaccharide residues linked glycosidically.

Identifier: GO:0030247
Parent terms: is a carbohydrate binding
Child terms with annotated genes: (1->3)-beta-D-glucan binding (4); heteropolysaccharide binding (1); mannan binding (3); glycogen binding (9); starch binding (3)
Aspect: molecular function
Evidence codes: IBA biological aspect of ancestor; IDA direct assay; IEA electronic annotation; IMP mutant phenotype; ISO sequence orthology

Genes annotated directly (10):
- H2-Eb1 (histocompatibility 2, class II antigen E beta): enables, ISO
- Mbl1 (mannose-binding lectin (protein A) 1): enables, ISO
- Clec4g (C-type lectin domain family 4, member g): enables, IDA PMID:19632227
- Epm2a (epilepsy, progressive myoclonic epilepsy, type 2 gene alpha): enables, IDA PMID:15102711; IEA
- Clec18a (C-type lectin domain family 18, member A): enables, IBA; ISO
- Stbd1 (starch binding domain 1): enables, IEA; ISO
- H2-Eb2 (histocompatibility 2, class II antigen E beta2): enables, ISO
- Agl (amylo-1,6-glucosidase, 4-alpha-glucanotransferase): enables, IDA PMID:17908927; IMP PMID:17908927
- Cd209b (CD209b antigen): enables, IDA PMID:14707091
- Clec7a (C-type lectin domain family 7, member a): enables, IDA PMID:12163569; IDA PMID:12719478; IDA PMID:14707091

Genes annotated directly: enables, IEA (5):
- Prg4 (proteoglycan 4 (megakaryocyte stimulating factor, articular superficial zone protein))
- Enpp2 (ectonucleotide pyrophosphatase/phosphodiesterase 2)
- Enpp1 (ectonucleotide pyrophosphatase/phosphodiesterase 1)
- Vtn (vitronectin)
- Endou (endonuclease, polyU-specific)

Further genes annotated to more specific terms (14):
Fcna, Fcnb, Gpcpd1, Klrh1, Ppp1r3a, Ppp1r3b, Ppp1r3c, Ppp1r3d, Ppp1r3e, Ppp1r3f, Ppp1r3g, Ptx3, Reg4, Sftpd
